# HOMER2

Organism: Homo sapiens
Source: miEAA, NPInter mature

microRNAs (17):
hsa-miR-103b hsa-miR-16-2-3p hsa-miR-3065-3p hsa-miR-495-3p hsa-miR-7-2-3p hsa-miR-4272 hsa-miR-195-3p hsa-miR-219a-2-3p hsa-miR-29c-3p hsa-miR-29b-2-5p hsa-miR-32-3p hsa-miR-4289 hsa-miR-363-3p hsa-miR-2113 hsa-miR-500a-3p hsa-miR-29a-3p hsa-miR-7-1-3p
